TIAM2 (Homo sapiens): relations recorded in curated interaction databases

TIAM2 interacts with ANXA7 (IntAct/BioGRID) [PMID 21900206]; DISC1 (IntAct/BioGRID) [PMID 17043677, 31413325]; DNM2 (IntAct/BioGRID) [PMID 21900206]; H2AX (IntAct/BioGRID) [PMID 21900206]; PARD3 (HPRD) [PMID 15723051]; PKHD1 (HPRD) [PMID 15723051]; PRKDC (IntAct/BioGRID) [PMID 30021884]; RHOB (BioGRID) [PMID 34079125]; RIGI (BioGRID) [PMID 32513696]; RNF2 (BioGRID) [PMID 24457600]; SH3GL2 (IntAct/BioGRID) [PMID 21900206]; TK1 (IntAct/BioGRID) [PMID 21900206]; TNIK (IntAct/BioGRID) [PMID 17043677, 31413325]; TOP3B (BioGRID) [PMID 35748872]; UFD1 (IntAct/BioGRID) [PMID 21900206].